Organism: Caenorhabditis elegans
Source: Alliance of Genome Resources disease annotations
Evidence codes: IEA electronic annotation

Associated genes (1):
- Y94H6A.12 (peptidyl-tRNA hydrolase): implicated via orthology, IEA based on PTRHD1 (Hsa)

Disease: secondary Parkinson disease
Conditions which feature clinical manifestations resembling primary Parkinson's disease that are caused by a known or suspected condition. Examples include parkinsonism caused by vascular injury, drugs, trauma, toxin exposure, neoplasms, infections and degenerative or hereditary conditions. Clinical features may include bradykinesia, rigidity, parkinsonian gait, and masked facies. In general, tremor is less prominent in secondary parkinsonism than in the primary form. (From Joynt, Clinical Neurology, 1998, Ch38, pp39-42)
Identifier: DOID:13548
Synonyms: atherosclerotic parkinsonism; disorder presenting primarily with parkinsonism; secondary Parkinson's disease; secondary parkinsonism; Secondary Vascular Parkinson's Disease; secondary vascular Parkinson disease
Parent terms: is a Parkinsonism; is a neurodegenerative disease
